Organism: Homo sapiens
Source: DSigDB
Evidence: approved drug, ChEMBL activity

Targets (12):
- ATAD5 (ATPase family AAA domain containing 5): Potency 819.6 nM
- CYP1A2 (cytochrome P450 family 1 subfamily A member 2): AC50 1000.0 nM
- CYP2C19 (cytochrome P450 family 2 subfamily C member 19)
- CYP2C9 (cytochrome P450 family 2 subfamily C member 9)
- CYP2D6 (cytochrome P450 family 2 subfamily D member 6 (gene/pseudogene))
- CYP3A4 (cytochrome P450 family 3 subfamily A member 4)
- EHMT2 (euchromatic histone lysine methyltransferase 2): Potency 7943.3 nM
- NPC1 (NPC intracellular cholesterol transporter 1): Potency 2592.9 nM
- PKM (pyruvate kinase M1/2): Potency 7943.3 nM
- RAB9A (RAB9A, member RAS oncogene family): Potency 2310.9 nM
- SMN2 (survival of motor neuron 2, centromeric): Potency 3981.1 nM
- THPO (thrombopoietin): Potency 39.8 nM

Compound: hydralazine
